# reducing body myopathy

Organism: Homo sapiens
Source: GenCC gene-disease validity submissions

Genes (1):
- FHL1 (four and a half LIM domains 1): supportive (x-linked, Orphanet) PMID:18274675

Identifier: MONDO:0019948
